# NCI-H740

Organism: Homo sapiens
Source: Harmonizome dataset COSMIC Cell Line Gene Mutation Profiles
Set type: cell line
Association: gene-cell line associations by mutation of gene in cell line
Measurement: gene mutation by data aggregation

disease: carcinoma; classic small cell lung cancer (lung primary) (Cell Line Ontology, CLO_0008113)

Genes (883):
OR5B12, RAPGEF1, LRP1B, DNAAF4, ASIC5, NFATC2IP, ANAPC7, KIAA1755, HOXA2, CCHCR1, TRPS1, AAAS, ARRDC1, ETV1, NFIL3, ACTA1, ATP13A1, BCLAF1, ABCA13, ZFHX3, VWDE, TCOF1, GGT1, WNK1, DDX52,
TBC1D5, HOOK3, GRIN2B, MTHFD1L, PRSS23, DNAJA1P5, GUCA1C, HAS2, RXFP1, NPPB, HNRNPCL1, CABP1, MYH2, CAMK2D, CMTM7, OR2T34, TECRL, TBX20, UGT2B4, DPP10, LBR, NPY5R, MACC1, CCDC150, ECE2,
NBPF4, FMO4, ZNF311, GDA, CERKL, ACSM4, OR1A1, QRFPR, UNC80, FAM135B, TBX18, NLRP10, ACAN, EXTL3, LDHB, MTMR14, OR2M4, SNX9, ENOX1, ZBTB4, DMBT1, CAPN14, PADI1, GALC, SMAP2,
ELAVL2, SYNE3, TLN2, ITGAD, COL21A1, TPR, POLR2E, LINS1, SPINK9, VWF, ADAM22, SUSD2, ZBTB21, MTFR2, ZFYVE21, FAT3, CTAGE9, ASIC4, TRPV1, OSCP1, KLHDC10, DLGAP2, TBC1D1, TBCEL, MGAT4C,
E4F1, RANBP6, SSR2, GPR19, DNAH7, ARHGEF10, TAAR8, EVI2B, SALL1, GPC5, EVPL, ZNF346, FAM171A1, MUC2, GATA6, DEFB136, SNRNP200, SUSD1, EDEM3, MROH1, FAM90A20, STXBP5L, DNAH5, DNAH6, RAD21L1,
OR2M7, OR6K3, ZNF528, AQP1, TBX22, BBOX1, PARP14, PARP12, SLC6A13, PLXNB1, WDR87, LMBRD1, ZIC5, OTUD7B, KIF21A, PLB1, CFAP46, SLC44A3, FOXC2, KIFBP, REXO1, TTC38, NEO1, OR7D4, CD40,
ADGRG6, PAPPA2, PKP4, DDX11, BFAR, CNGA2, NPAS4, VPS13C, KNDC1, PCDHGA8, BTNL3, PTTG1, ATP10A, MYPN, SLC6A12, ZDBF2, ROS1, DTNA, RB1, PEX5, SERPINB3, MUC1, RECQL4, SATB2, NSUN2,
GPLD1, DAAM2, SLC3A2, MMP13, OR5T3, TMEM182, COL11A1, HTR3B, ZNF804B, KEAP1, MMP21, TAF1L, MAGEC1, DDR1, SCN7A, PCDHB2, ZNF799, YTHDC2, KIF26B, UNC13B, KIAA1671, MTNR1B, LAMC3, GCOM1, PRDM1,
RB1CC1, FRG2, BCAT2, AGO1, ZBTB14, C2, KCNA10, RAD54L2, TJP1, UTRN, FCGBP, ADAMTS12, ADGB, PCDHB13, PTPRT, ZNF592, PIEZO2, CDH20, DBT, SLC18A2, TRPM1, ERBB2, IQGAP3, REC8, TNRC18,
ANOS1, PIK3CG, ADGRE2, AHNAK2, PLXNA2, TCIRG1, LOXHD1, MUC5B, RNF146, OR8B8, SEBOX, SCN2A, COL19A1, GSX2, MYT1L, ZNF257, PCK2, MYBPC3, RAB28, STON1-GTF2A1L, PATJ, ANK3, TYR, MAP3K4, ABHD4,
MRPS31, ATP8A2, SORBS3, CHD7, SORCS3, RFX3, STK11IP, TNFRSF1A, STAC2, ARHGAP9, CEP290, PTPN14, TDRD3, SHCBP1, CEP192, GRK7, JPH3, G2E3, ZNF208, PLCXD3, PLCG1, REG1B, GANAB, EPPK1, ITSN2,
ZFP62, CCDC191, HAP1, UBR5, HECW1, ANKRD30A, KCNH8, USH2A, RUNX1T1, NSD2, LUZP2, PCDHA4, EXOC3, XIRP2, RAB11FIP1, IGF2BP2, ZNF274, NLRP14, UBE2S, PASK, E2F6, PHF14, OR4C3, RBBP6, CSMD2,
SGCZ, ABCC6, DEFB1, RHCE, OTOG, THADA, ZFPM2, CPT1C, OR5AN1, HS3ST4, RNF43, ITGA8, ADGRA1, LEPR, TP53, SCAPER, IFNA10, OR2L3, NCF2, RELA, OTUD4, ACKR3, SLC32A1, DNAAF3, CNOT1,
PBX1, RFX6, GPR83, NID1, SYNE1, TSPYL6, FAM47B, SMG1, ZNF618, OR2Z1, KCNK10, TTLL5, OR5T1, BICRAL, TRPV6, MUC21, CTCFL, STRN4, TRIM9, SUN2, MUC4, CATSPERG, KRT16, ABTB2, OR5L2,
MICALL1, DOCK2, BRIP1, WDR33, AK9, HEYL, NOVA2, NR4A2, NEDD4, PIK3C2B, EPHA8, MDC1, EED, GBA1, SMR3B, ADAMTSL2, RYR2, CDH18, CD226, CES1, IL24, GLT6D1, MUC7, COLEC12, ADCY10,
NEFM, CLEC4G, SLIT1, PAK6, ZBTB46, KCNK12, GABARAPL3, CROCC, HAVCR2, SLC9A3, HCN4, ACSM2A, TRIP11, GRIN2A, CARD11, PI16, FNDC7, METTL5, EYS, AIRE, TGM6, KANK4, DEFB121, FHOD3, TEKT4,
ZNF804A, FLNC, ZSWIM2, ENPP5, KCTD14, CYTIP, SCD5, RGS7, CCNQ, KCNA5, FBXL7, DNAH2, HEG1, NOTCH2, TMEM132B, ADAM32, SQLE, MUC5AC, RALGAPA2, GIGYF1, KRTAP6-3, HLA-E, CDKAL1, NUP210L, ANKRD30B,
ZNF160, ZNHIT3, VPS25, TRPC7, MDH1B, POLRMT, CCNA1, NAV3, ZNF276, NSMAF, TSPEAR, VN1R4, RIMS2, NOBOX, SCN3A, GRIN2C, COL6A3, OR8J1, SVEP1, ZNF547, CTNNA2, MIB1, HDAC4, INPP4A, SLC44A5,
AIM2, SLC14A2, CSTL1, AKAP9, TTN, SPATA20, OR5D16, PCOLCE2, DNAH1, SPATA31F1, TRRAP, SMG8, RNF150, LRRIQ1, CALCOCO1, NFKBIA, GNAS, UNC93A, TMCC2, COL4A4, WT1, FXR2, ZNF626, TMPRSS13, OR2AJ1,
RIPOR2, UBXN2B, TMEM132C, GDF15, IL16, TOP2B, EPB41L4A, VPS52, TTI1, FGF10, MYH7B, MUC16, LGR4, VEZF1, ABCF3, TXNDC16, EPHA4, RELN, CD19, CDH17, FCHO1, WDR97, TUBA1C, VPS13B, USP14,
TRIO, XDH, ORM1, SPTA1, TET3, MYCN, POMT2, OR4S1, PARP9, DUOXA2, RYR1, CNTN1, ROBO4, HHLA1, HCLS1, HYDIN, HLA-C, BAZ2A, BOK, OR4L1, VGLL1, THBS1, SMYD2, AHCYL2, MSANTD1,
CLCNKB, OXSR1, KCNB2, SLC17A8, DCAF6, CNGA4, SNURF, KIR3DX1, NEDD9, REG3G, GRB14, FNDC1, NRG1, ARHGEF38, WDR17, VCPKMT, CARD6, KLC4, CELSR2, CCT8, TGFBRAP1, FUT6, KIFAP3, HMCN1, PCDHB8,
CDH22, ATP5PO, TRPA1, FLG, ZNF284, TMPRSS7, TMEM132D, PSMA8, JAKMIP3, HEATR5B, SLCO1B1, NLRP2, ASTN1, CLCA1, DOCK4, EP300, ATXN7L1, ZNF549, STRC, PYCR1, CNNM1, POLQ, POPDC2, MAP1A, LRRC63,
ATP6V1A, SLC25A40, SH3GL2, KDM4C, NUP210, GOLGA8F, ZNF611, MTERF4, HMGXB3, ADAMTS6, BTN3A3, POU3F1, ZFHX4, PCDH15, BCOR, ERRFI1, PRUNE2, SPATS1, SCN1A, DDX12P, PCDHAC2, CPED1, COL24A1, TBCD, BTLA,
ZNF467, MYO9A, RSRC1, HEATR1, PDCL, SBF2, SHROOM2, PRSS38, CERT1, MAN2A1, COL4A2, FASN, ADAMTS20, STARD3, APOL2, RHAG, CRNN, TF, MCOLN2, CNIH3, IGDCC4, HLX, CSN1S1, MUC6, AFAP1,
ZNF583, DROSHA, ERCC6L2, MYO18B, SLF1, P2RX5, FYN, SETDB2, CCDC63, KIF3A, STOX2, CNTN5, COL20A1, ALPP, COL11A2, CAPN1, FOCAD, LAMP3, OR5H2, GPR155, PUS7L, POTED, OR14A2, TRIM67, UNC45A,
MEP1B, RTL3, HAVCR1, PDLIM3, MDGA2, OR51J1, PDE3A, PTPRN, KCNH1, RHOU, EPHB1, PAK3, GBP6, ARHGEF11, APOB, TCAF1, FMN2, SGCG, ST6GALNAC5, SI, ALDH1L1, CTPS1, P2RY2, KMT2C, RGS6,
GPR174, OBSCN, ZSCAN25, TEX15, USP7, CLIP2, KPNA5, ABCF2, OR2T3, ARPC2, TENM1, LYST, LRRTM4, COL9A1, HYAL4, KAT14, ESR2, CCDC73, KRTAP4-9, BCAN, DAZAP1, MACF1, ACLY, IL21R, MAU2,
LY75, CRTAM, ESRRG, PES1, ZNF598, ADGRB1, OR4K13, SPON1, RCVRN, MOG, R3HDM1, PTPRD, ACER1, DDHD2, CACNA1D, COL3A1, FCGRT, MBD6, PKHD1L1, PRKCB, OR4X2, CHRNA4, NALCN, KASH5, OR2G2,
BDP1, NLRP5, CCDC38, FRG2C, STAB2, CCL16, KMT5A, IRX1, CNTNAP2, PKD1L2, SCARA5, DLGAP1, ABCA4, DDX5, LPIN1, PRAME, RPE65, USP35, WFIKKN2, ABLIM3, OR6C65, SUSD6, DYNLT2, SCN9A, CLIP4,
B3GAT2, CHGA, MYO1B, SIPA1L1, EHBP1L1, CYP3A5, CHRD, CUX1, ATG5, LILRB5, ADGRV1, SLCO2A1, DCAF12L2, OR5D13, MTF2, NCAM2, MYO7B, UMPS, ANLN, ANKRD36C, NGEF, UNC13A, LILRA5, JMY, OR2C3,
MRPS24, COL22A1, BLTP1, TLL1, DNAH10, NMBR, TDRD5, DNAH11, TACC2, YES1, OCIAD2, NOX4, SPEG, PTPRB, NOS1AP, BPIFC, DSCAM, PPP1R9A, COL6A5, PDE3B, OR4M2, GABRA5, NXPE1, ERP44, PLCH2,
FILIP1, MRPS22, DOCK7, TRANK1, POM121L12, DCHS2, CRACR2A, TMEM131L, ADAM23, TUBGCP5, CRIPAK, ST6GALNAC4, PLSCR5, DCC, EHD3, CHEK2, SLIT3, MAP9, VWA5B1, ENPP3, CSH1, CSMD3, PLOD1, NF1, GPR15,
PTPRS, DOT1L, CCNG1, ZNF835, UBQLN3, BCDIN3D, CSMD1, FUT8, KIR2DL4, NPC1L1, NUAK2, ZNF91, KRT83, F9, LMNTD1, SEMA4D, HABP4, MON2, ZP4, SLC4A5, TNR, NEU2, TNNI2, TRAF3, ATP2A3,
SLC37A1, ANKRD42, GAB2, CCDC180, GTF2A1L, SUOX, EPS8, NCKAP5, SERPINA6, PCLO, SFSWAP, DCAF4L2, TTYH2, PNLIPRP1, LTBP1, IFNA6, FHIP1B, NAV2, MAGI2, PXDNL, EFCAB6, NHEJ1, ADCY2, ZNF468, TTC27,
HECTD3, CACNA1E, CSF1R, ZNF831, SIRPB1, CACNA2D4, TRDN, ZNF675
